microRNA set: spongiotrophoblast layer development (GO:0060712)
Species: Homo sapiens
Database: miEAA, GO Annotations indirect mature

microRNAs (37):
hsa-miR-10b-5p hsa-miR-1266-5p hsa-miR-134-3p hsa-miR-1343-5p hsa-miR-149-3p hsa-miR-211-3p hsa-miR-3150a-3p hsa-miR-3151-5p hsa-miR-3175 hsa-miR-3180 hsa-miR-3180-3p hsa-miR-3184-5p hsa-miR-3196 hsa-miR-335-5p hsa-miR-423-5p hsa-miR-4270 hsa-miR-4441 hsa-miR-4447 hsa-miR-4467 hsa-miR-4472 hsa-miR-4518 hsa-miR-4728-5p hsa-miR-4749-3p hsa-miR-491-5p hsa-miR-671-5p
hsa-miR-6742-5p hsa-miR-6754-5p hsa-miR-6763-5p hsa-miR-6785-5p hsa-miR-6796-5p hsa-miR-6816-5p hsa-miR-6825-5p hsa-miR-6883-5p hsa-miR-7108-3p hsa-miR-7113-5p hsa-miR-766-5p hsa-miR-939-5p
